testosterone dehydrogenase (NADP+) activity
Bos taurus, Gene Ontology annotations

Catalysis of the reaction: NADP+ + testosterone = NADPH + H+ + androst-4-ene-3,17-dione.

Identifier: GO:0047045
Parent terms: is a 17-beta-hydroxysteroid dehydrogenase (NADP+) activity
Aspect: molecular function
Evidence codes: IBA biological aspect of ancestor; IEA electronic annotation; ISS sequence or structural similarity

Genes annotated directly (6):
- AKR1C3: enables, IEA; ISS
- AKR1C4 (aldo-keto reductase family 1, member C4 (chlordecone reductase; 3-alpha hydroxysteroid dehydrogenase, type I; dihydrodiol dehydrogenase 4)): enables, ISS; IEA
- HSD17B1 (hydroxysteroid 17-beta dehydrogenase 1): enables, IEA
- HSD17B12 (hydroxysteroid 17-beta dehydrogenase 12): enables, IEA
- HSD17B3 (hydroxysteroid 17-beta dehydrogenase 3): enables, IBA; IEA
- HSD17B6 (hydroxysteroid 17-beta dehydrogenase 6): enables, IEA; ISS
